HS675T
Homo sapiens, Harmonizome dataset CCLE Cell Line Gene CNV Profiles

disease: colorectal cancer (Cell Line Ontology, CLO_0004038)

Set type: cell line
Association: gene-cell line associations by copy number variation of gene across cell lines
Measurement: copy number variation by microarray

High copy number (5):
- H2BW2 (H2B.W histone 2)
- KANK1 (KN motif and ankyrin repeat domains 1)
- GOLGA8IP (golgin A8 family member I, pseudogene)
- CNTN4 (contactin 4)
- H2BW1 (H2B.W histone 1)

Low copy number (39):
SYT2, ARSF, METTL25, CR1L, TPCN2, PAPLN, HLA-DQB1, ENDOD1, CCDC141, CHIAP2, MAD1L1, ABLIM2, SPNS3, TNFAIP8, BORCS5, ANKRD36B, FNDC3B, KIRREL1, ADAM5, PEX14, ADAM3A, WDR47, NXPH1, MYCBP2, BMPR2,
CBY3, RIMBP2, IL1RAPL1, HTRA1, CYP4F30P, CFC1, SNX6, TMEM95, ETS1, KCTD11, MIR4756, BCAS1, OCLN, PKD1L2
